sequence-specific DNA binding
Candida albicans SC5314, Gene Ontology annotations

Binding to DNA of a specific nucleotide composition, e.g. GC-rich DNA binding, or with a specific sequence motif or type of DNA e.g. promotor binding or rDNA binding.

Identifier: GO:0043565
Synonyms: sequence specific DNA binding
Parent terms: is a DNA binding
Child terms with annotated genes: telomeric repeat DNA binding (12); sequence-specific single stranded DNA binding (4); sequence-specific double-stranded DNA binding (132)
Aspect: molecular function
Evidence codes: IBA biological aspect of ancestor; IDA direct assay; IEA electronic annotation

Genes annotated directly (17):
- ADA2 (chromatin-binding transcription regulator): enables, IDA PMID:19279142
- AHR1 (Zn(II)2Cys6 transcription factor AHR1): enables, IDA PMID:21299649
- BCR1 (transcription factor BCR1): enables, IDA PMID:22265407
- BRG1 (GATA-type transcription factor BRG1): enables, IDA PMID:22265407; IEA
- CBF1 (Cbf1p): enables, IDA PMID:20231876; IDA PMID:18342603
- EFG1 (KilA-N domain-containing central transcriptional regulator EFG1): enables, IDA PMID:22265407; IBA
- GAL4 (galactose-responsive transcription factor): enables, IDA PMID:19816560
- HMO1 (Hmo1p): enables, IDA PMID:20231876
- NCB2 (negative cofactor 2 transcription regulator complex subunit): enables, IDA PMID:28383050
- NDT80 (transcription factor): enables, IDA PMID:22265407
- ROB1 (Zn(II)2Cys6 transcription factor ROB1): enables, IDA PMID:22265407
- RPN4 (stress-regulated transcription factor): enables, IDA PMID:15534694
- TBF1 (Tbf1p): enables, IDA PMID:20231876; IDA PMID:18342603
- TEC1 (transcription factor TEC1): enables, IDA PMID:22265407
- TYE7 (regulatory transcription factor TYE7): enables, IDA PMID:19816560
- WOR1 (transcription factor WOR1): enables, IDA PMID:20660774; IDA PMID:22095082
- WOR3 (Wor3p): enables, IDA PMID:23610392

Genes annotated directly: enables, IEA (13):
- CAALFM_C111690WA (uncharacterized protein)
- HCM1 (Hcm1p)
- HAP31 (Hap31p)
- CTA8 (stress-responsive transcription factor)
- CAALFM_C502780WA (uncharacterized protein)
- SKN7 (kinase-regulated stress-responsive transcription factor)
- CAALFM_C202530WA (uncharacterized protein)
- ASH1 (DNA-binding transcription repressor)
- GLN3 (nitrogen-responsive transcriptional regulator)
- CAALFM_C307690CA (uncharacterized protein)
- SFL2 (Sfl2p)
- CAALFM_C406840WA (uncharacterized protein)
- MTLALPHA1

Genes annotated directly: enables, IBA (15):
CAALFM_C201870CA, CAT8, EFH1, FGR27, HAL9, PPR1, PUT3, RGT1, STB3, STB5, TAC1, ZCF16, ZCF24, ZCF26, ZNC1

Further genes annotated to more specific terms (127):
- LYS142 (Lys142p)
- ZCF23 (Zcf23p)
- GCN4 (amino acid starvation-responsive transcription factor)
- RBF1 (Rbf1p)
- CAALFM_C700210CA (uncharacterized protein)
- SFU1 (Sfu1p)
- RTG1 (Rtg1p)
- RFX1 (Rfx1p)
- GAT1 (Gat1p)
- CSR1 (Csr1p)
- POL5 (DNA-directed DNA polymerase)
- LYS14 (Lys14p)
- CUP2 (Cup2p)
- CAALFM_C702160WA (uncharacterized protein)
- HAP5 (Hap5p)
- ORC2
- MED8 (Med8p)
- NRG1 (Nrg1p)
- CAALFM_CR04310CA (uncharacterized protein)
- RCA1 (Rca1p)
- SEF2 (Sef2p)
- TEN1 (Ten1p)
- SWI1 (Swi1p)
- ZCF9 (Zcf9p)
- ZCF14 (Zcf14p)
- SEF1 (Sef1p)
- FCR3 (Fcr3p)
- YOX1 (Yox1p)
- CDC45 (DNA replication initiation factor)
- CWT1 (Cwt1p)
- LEU3 (leucine-responsive transcriptional regulator)
- CAALFM_C302760CA (uncharacterized protein)
- SFL1 (Sfl1p)
- CAALFM_C701400CA (uncharacterized protein)
- PHO4 (phosphate-sensing transcription factor)
- CAALFM_C205640WA (uncharacterized protein)
- HOT1
- HMS1 (Hms1p)
- MSN4 (stress-responsive transcriptional activator)
- ZCF31 (Zcf31p)
- SWI6 (transcriptional regulator)
- CUP9 (transcription factor CUP9)
- ORC5
- SBP1 (Sbp1p)
- ZCF11 (Zcf11p)
- ZCF39 (Zcf39p)
- GZF3 (Gzf3p)
- CAALFM_C401910WA (transcription factor TFIIIC subunit)
- CAALFM_CR04600WA (uncharacterized protein)
- IFH1 (Ifh1p)
- ASH2 (Ash2p)
- POL1 (DNA-directed DNA polymerase alpha catalytic subunit)
- ZCF8 (Zcf8p)
- CAALFM_CR02510WA (uncharacterized protein)
- STP2 (Stp2p)
- CAS1 (ATP-dependent DNA helicase)
- CAALFM_C603550CA (uncharacterized protein)
- BAS1 (Myb-related transcription factor BAS1)
- MCM1 (transcription factor)
- MRR2 (Mrr2p)
- CAALFM_CR03340CA (uncharacterized protein)
- PZF1 (Pzf1p)
- WOR4 (Wor4p)
- ACE2 (DNA-binding transcription factor)
- MET4 (Met4p)
- ZCF21 (Zcf21p)
- ADR1 (DNA-binding transcription factor)
- SEN1 (putative DNA/RNA helicase)
- CAALFM_C406090CA (uncharacterized protein)
- CAALFM_C109110WA (uncharacterized protein)
- MIG1 (transcription factor)
- MNL1 (Mnl1p)
- YKU80 (ATP-dependent DNA helicase)
- CPH2 (Cph2p)
- MIF2 (Mif2p)
- ORC1 (origin recognition complex subunit 1)
- TSM1 (Tsm1p)
- FKH2 (forkhead family transcription factor)
- HAP43 (Hap43p)
- MET28 (Met28p)
- SWI4 (SBF complex DNA-binding subunit)
- RLM1 (Rlm1p)
- WAR1 (War1p)
- ZCF32 (Zcf32p)
- MAC1 (Mac1p)
- CDC6 (AAA family ATPase)
- SSN6 (transcription regulator)
- GRF10 (Grf10p)
- TCC1 (Tcc1p)
- BRF1 (transcription factor TFIIIB subunit)
- UGA3 (Uga3p)
- RAP1 (DNA-binding transcription factor)
- HAP3 (Hap3p)
- CAALFM_C107260CA (uncharacterized protein)
- CAALFM_C110920WA (transcription factor TFIIIC subunit)
- SKO1 (Sko1p)
- CAALFM_C207370WA (uncharacterized protein)
- CAALFM_C202630WA (uncharacterized protein)
- RRN11 (Rrn11p)
- TRY5 (Try5p)
- CAALFM_C401020CA (uncharacterized protein)
- RAD50 (MRX complex DNA-binding subunit)
- OFI1 (Ofi1p)
- LYS144 (Lys144p)
- CSE4 (centromeric DNA-binding histone H3-like protein)
- TBP1 (TATA-binding protein)
- CAALFM_C504410CA (uncharacterized protein)
- ORC3 (origin recognition complex subunit 3)
- LYS143 (Lys143p)
- FHL1 (Fhl1p)
- RFG1 (HMG domain-containing transcriptional repressor)
- MET32
- ZCF19 (Zcf19p)
- RFA1 (replication factor A subunit protein)
- HFL2 (negative cofactor 2 transcription regulator complex subunit)
- CAALFM_C306150WA (uncharacterized protein)
- RTG3 (Rtg3p)
- CTF1 (Ctf1p)
- RPO41 (DNA-directed RNA polymerase)
- ORC4 (origin recognition complex subunit 4)
- ZMS1
- CAALFM_CR03510WA (uncharacterized protein)
- RFA2 (Rfa2p)
- CAP1 (DNA-binding transcription factor)
- CRZ1 (DNA-binding transcription factor)
- MIG2
- CAALFM_CR02430CA (uncharacterized protein)
